leukocyte disease
Homo sapiens, Harmonizome dataset DISEASES Text-mining Gene-Disease Association Evidence Scores

Set type: disease
Association: gene-disease associations from automated text-mining of biomedical literature
Measurement: association by text-mining

Genes (1182):
CSF3, IL5, CSF2, CD4, FIP1L1, IL3, CDAN1, PDGFRA, CD34, CSF3R, TOP1, RNASE3, HAX1, IL2, CCL11, TPMT, EPX, ELANE, G6PC3, ALB, IFNA1, MPO, ITGAM, IL4, CRP,
C5AR1, UGT1A1, CD79A, SLC37A4, TNF, GIMAP5, ALPG, ALPP, ALPL, FLNC, IFNA2, CCR3, GFI1, GOT1, ERBB2, PDGFRB, GOT2, CD19, RNASE2, KIT, TAFAZZIN, UGT1A6, B3GAT1, STAT6, CD177,
TYMS, CD52, KLK3, CMA1, ICAM1, EGFR, NCAM1, PCLAF, DPYD, FGFR1, ZNF185, CCL17, FOXP3, IL7, IL6, SBDS, IL1B, THPO, TXNL1, MBTPS1, JPT1, KITLG, G6PC1, ADA, ITGAL,
TRIM37, IL13, F2, NKX6-2, F3, LCK, WAS, CXCL8, CD69, CD33, CCL13, VCAM1, AP3B1, FASLG, JAK2, CD40LG, ATP12A, ATP4A, HDC, CD5, VPS13B, ITGA4, USB1, IL2RA, DOCK8,
MTOR, CCL24, MYH11, POMC, S1PR1, RAG1, ABCB1, CXCR4, LYZ, FCGR3B, PTGDR2, TGFB1, LTF, SLC35A2, B2M, GATA3, MGP, IFNG, SELL, CYCS, CYP3A4, PTGDS, PRTN3, CD86, CP,
FLT3, IL1A, CLC, CHIC2, CCL3, DLL1, RAG2, ANXA5, IL11, CDH3, TSLP, CD44, KRAS, STAT3, FUT4, ASRGL1, IL7R, IFNB1, CCL22, TSPO, ETV6, UGT1A7, KNG1, CDA, UGT1A9,
HRAS, CCL5, VIT, IL10, HLA-C, CD40, NRAS, CD80, CD7, PIGA, IL9, CCL7, GCNT4, TPH1, CD63, HLA-B, DHFR, CTLA4, MS4A2, ACKR5, TET2, FTL, FTH1, NAAA, ABCC2,
PRF1, PIK3C2A, CCL26, TLR4, PFN2, HSPG2, GZMB, CCL2, GCNT1, IKBKG, ITPA, GGT1, PNP, CABIN1, ESR1, NELFCD, CD68, ACE, FCGR3A, FN1, CYP2C8, CXCL10, SOD2, EPO, AKT1,
RGMA, SELE, MMP8, CD38, ERCC1, TNFRSF1B, TAC1, DCK, PIDD1, NDUFS4, HLA-DQB1, TLR2, HTR3A, VEGFA, IL5RA, ACP3, TBX21, SELP, LYN, THY1, TLR9, TRAC, CAT, UGT1A8, IGLV2-14,
JAK3, UGT1A3, HP, SERPINC1, SPHK2, PDE4A, HPR, VPS45, CXCL12, TLR7, CD22, NDUFS7, POLK, PLK1, GCNT2, BTK, DCT, TYMP, ERCC2, SIGLEC8, GATA2, CASP3, UGT1A10, GUSB, UGT1A5,
UGT1A4, MLX, CCR5, TP53, HLA-DRB1, SLCO1B1, IL1RN, CYGB, PPP4C, LEF1, CD27, AURKB, ISM1, TNFRSF1A, HCLS1, SMPD1, GART, MAEA, BOC, CHIA, FCGR1A, AK2, SYK, GFI1B, CXCR2,
F8, CD276, ITGAE, BBX, TF, RCL1, DNTT, IKZF3, IL33R, MMP9, TFRC, RARS1, TPRG1L, S1PR5, PTPRC, TLCD2, TSLIG1, CLTB, PPIG, GIMAP1, SRC, IL21, SLC5A7, EXOC6B, CTSG,
XRCC1, SEPTIN1, RAB3D, RUNX1, UGT2B7, SFTPA2, HBA2, EPGN, IDO1, WEE1, NPS, CD55, PPBP, IMPDH2, CD59, DNAJA1, PARP1, SIX3, SRI, INS, DECR1, LGALS9, DNMT3B, GSTM1, HRH2,
IL15, SFTPD, BCL2L1, JAGN1, MPL, HLA-A, STAT1, GSTP1, CR1, OR4F29, CSN1S1, XRCC3, RAB27A, DKKL1, LAT, IL2RG, MMP10, CYP2C19, PGR, IL4R, CCR7, MTX2, CYP2C9, ARG1, PPP2R3B,
SLC28A1, MYD88, GCNA, HSF4, CBL, PLA2G1B, SRGN, MUC5B, IL6R, SH2D1A, CXCR3, CSF2RA, HELT, SNHG12, IFNA21, SST, IFNA17, GGT2P, BCL2, RRM1, PIK3CD, KIF16B, NR3C1, HBA1, MTHFR,
GIMAP4, PPARGC1B, SCGB1A1, ABCG2, AFP, TNFSF8, HDAC9, GPR65, SLCO1B3, GSTA1, RAC2, CDH26, ATP6V0E2, TNFSF13B, CARD9, LARS1, CTRL, ALK, SERPINB3, CTSC, HRH1, MX2, MAGT1, REL, MSL3,
UNC119, BCR, CD3G, DCLRE1C, GFUS, CCDC88C, ZC3H12D, C3, TTC7A, CEP85L, ZMYM2, IL3RA, DNAJC11, MED28, LCP2, TNFSF10, MATK, CISH, STAT5B, GSTM2, MGAM, CXCL1, SLC44A2, FCER2, AGO2,
STAT5A, IGLV2-8, FYN, ABL1, FAM20C, KIF11, OAT, PMEL, SERPINB6, IGLL5, CASP8, CACNA2D4, HNF4A, NAT2, TBXA2R, SORD, TCN1, PTGS2, ITGB3, CHIT1, DTD1, ITGB2, TXN, C8orf34, ZC3H18,
MIF, SRRD, GRHL1, CALCA, NGF, PTPRN2, NDST1, APOLD1, PTPN11, BTC, ANKRD11, S1PR3, JUN, ARL5C, CCL21, FBXO31, NHEJ1, KLK7, OR2Y1, PLSCR4, CAMP, LRBA, CCR8, CYBA, ZNF135,
RBSN, ALOX5, BCL2L11, IGF1, MYSM1, DAND5, CCL8, CD9, GMCL1, GSTA3, IGLV3-10, GSTA2, GSTA4, CD300A, SOCS3, TRIM21, SLC19A1, VAV1, ZNF638, BAX, IL18, FXYD5, RNASEH2A, LPO, CR2,
IL13RA1, MTSS1, MBL2, CDC42, FBXL20, AHCY, FCGR2A, SLC29A1, LYST, WDR13, OR10T2, LTA, C4A, CD1D, MEI1, CYP1A2, NOS2, TREM1, PF4, TRIP11, IL25, ENO2, GIMAP8, ACTG1, NUMBL,
TYR, GRB7, SHARPIN, CYSLTR2, PLG, IL17A, IGHV3-13, FCN3, NT5E, NBL1, UMPS, CD163, WDR43, CCND1, ANKS1A, NUDT15, TCN2, RDH11, MAPK10, C3AR1, GGH, CARD17P, ZFPM1, CFH, CCR2,
CEACAM8, AFF2, RUNX1T1, TACR2, OSM, CCL1, TNFRSF18, CPA3, NMUR2, NXN, MASP2, PRRC2A, DCTD, PGRMC1, GSR, CRLF2, SLC37A2, STAT4, ABCC1, NPHS1, GIMAP7, BKGD, MINK1, PCNA, PTGIR,
GPX1, SGPL1, CEBPE, ASXL1, EMC3, FBXO8, GSTT4, DPEP1, SCX, GSTT1, MTX3, RER1, PLSCR3, TIMP1, FBXO21, TYK2, NDUFAB1, GPX4, PGM3, SLC28A2, IGF1R, NFAT5, PBK, IFNA7, CXCL9,
ITGA2B, CCR1, SULT2B1, TPT1, ZMAT3, SH2B3, PAXBP1, SMUG1, MGMT, LGALS3BP, FCN2, RET, TLR3, ZNF467, PLOD1, MET, SPNS2, FCN1, ATM, CHRFAM7A, DNM2, CPA4, CCP110, PPARG, GPX5,
STK16, TFEC, VAPA, TPP2, GIMAP6, RETNLB, HCK, LIG4, CTDSP2, APP, CSF1R, STX8, OR10R2, IRX2, ATMIN, PYCARD, GAST, F12, PGF, DSC3, NDUFS3, IKZF2, NIN, DXO, HAND1,
ACKR1, CUTA, TOP2B, IL17RA, AGAP3, CD24, PCM1, SLC37A3, OLA1, IZUMO1R, CBFA2T3, H2AC20, TES, H2AC18, H2AC19, UBA52, POLR1C, ITGA2, PTEN, NDST3, SFTPA1, DHODH, DOK3, CYP2D7, PLA2G2A,
IMPDH1, MYLIP, MRC1, CD48, TNC, FGF2, SPHK1, WASHC2C, EDA, CKLF, CYP2A6, BPI, POR, THBD, CD8A, CYP2D6, DCXR, JAK1, EVPL, GTPBP6, CORT, OR13F1, IFNAR2, FGD1, PTGER4,
PER1, EIF4EBP1, CDKN2A, GBA1, LBP, FCER1A, GNG8, DCAF5, AOX1, CD2, ENPP3, TNFRSF8, PSMC5, PSMC4, CLTCL1, SETBP1, CCDC34, DESI2, PSMC3IP, MVD, WRNIP1, PSMD4, UBE2B, CCNC, SPO11,
LLGL2, TRIO, TNP1, PTBP2, PDCL2, DMRT1, PGM1, U2AF1, MUC4, SPN, SRSF2, DLG2, MT2A, STING1, CAPN1, PRKG2, HAVCR1, HOXB13, PLCG2, SEMG1, NDST2, HS3ST1, GLCE, CLU, DHPS,
PLA2G2D, PTBP1, PROP1, AGA, TDO2, SCD, CES1P1, SYPL1, PLA2G4A, GAB2, SLC37A1, FCGR2C, NKTR, PDZRN3, TBPL1, NPHS2, LAMTOR2, ASAH1, EP400, MITF, CPN1, RBM25, PCSK6, SLC6A20, NCAM2,
NLRP12, NDUFC2, F2R, SERPINB9, DHDH, SMPD2, CREM, FBLIM1, AOC3, ATN1, BRCA1, PSMA7, H3-7, PPP2R2A, BCL6, TAF12, PC, BHLHE41, H3-3B, H3-3A, KCNN4, TNFRSF21, MIXL1, SLC35B2, CD84,
SLC17A5, HTN3, UCKL1, TNFSF9, SERPINB8, TIE1, UCK1, KCNAB2, GZMH, IL18R1, PIK3R2, TACR3, LCLAT1, RBPJ, TERF1, PPP2R1A, CLEC11A, SERPINB1, ASMT, UCK2, HDLBP, GPR162, STK3, ATP11A, CLCA1,
YBX2, UBE2H, MLXIPL, HIVEP3, MYO1G, LILRA4, HAL, CD58, CD28, EZH2, IL33, TRPC4, ATP6V0A1, ACO1, PDYN, MSRA, UROS, STK26, CRHR1, UNC13D, P2RY12, DYNLT4, SEPTIN8, PALLD, NINJ1,
KRT83, KLKB1, FANCL, UHMK1, CTCFL, NLK, SPIC, LRP6, SLAMF1, IDH1, FGF7, TUBB1, NPM1, SEPTIN14, ARPC3, PLCB1, GCDH, NTS, PHF20, NOL3, CXCL2, HTR2C, TDP1, VGF, GALNT14,
S100A9, ABCB10, KNL1, CELA1, PIK3R4, FLT1, IGFBP3, NCF2, SLC5A5, SEZ6L2, COL1A1, COL1A2, RECQL4, BANF1, BLVRB, EGR1, HNMT, SERINC5, SEPTIN10, IGLV6-57, SIGLEC9, CNTN5, PLCB4, PTGES, AOAH,
CHEK1, GLRX, ADA2, ARG2, RASGRP4, IGF2, ECE1, PIGN, PRSS21, ARHGDIB, RIN3, CILK1, PSMC6, AXIN2, RICTOR, PDLIM2, CCN2, ENG, POSTN, RCAN1, SNRNP70, ADH5, IL31, CORO1A, GAPDH,
ADAMTSL1, ALYREF, LAX1, CD46, CHD7, COL17A1, NMUR1, SCGB3A2, PDE4DIP, SLC20A1, DUOXA1, VLDLR, TCIRG1, ICOSLG, ANPEP, SLC45A2, CBFB, SPRY1, CRH, GADD45A, HADHB, GLS, OCLN, TJP1, DEXI,
TNFRSF12A, DSG4, LTB4R2, GNLY, PLIN1, HLA-E, FURIN, MDC1, PKNOX2, VIP, SELENOK, ARHGDIA, PLK2, NAMPT, VILL, MYO18A, FLAD1, IL16, LDHC, NLRP5, CSHL1, AGER, TMBIM4, NBPF8, NOX4,
NLRP3, AACS, CDH5, HSD17B10, ABCF1, NR0B2, AGL, SUZ12, SPRED1, CAPZA1, BAGE2, ONECUT1, CCKAR, AQP5, BCL2L13, IRGM, KLF2, CYBB, TYRO3, FCGRT, CADM1, MIA, LTB4R, LIN37, BNIPL,
HTR1A, YIPF2, GRB2, TMPO, VEGFB, WWP2, TMEM45A, NDFIP1, ANK1, ERAS, NCAPD3, CD300LF, MMP13, ADAM28, TNFRSF13C, HPSE, DDC, IL15RA, PDCD1LG2, TLE4, ITGB1, AQP3, MAP2K3, PASK, OR3A1,
NPY, ACO2, BIN2, ADAT3, SERPING1, SERPINA5, MSR1, SELPLG, SERPINA4, CD6, CEBPB, LAIR1, GLCCI1, CRTC1, PRG2, MCF2, TCHH, PARP9, PGA3, PGA4, HHAT, GFRA2, FBXW7, HEXD, CALM3,
CALM2, HLA-DQA1, LILRA6, XPR1, PAK2, PEX10, FKBP8, MAGEE1, CALM1, ELP2, ITK, FLCN, RBMS2, GSK3B, SERPIND1, IFNGR1, CCKBR, MEIS1, GJA4, BMP2, GLS2, GADD45G, RABEP1, MS4A3, NAGA,
BATF3, TRIM46, MLLT1, QDPR, TM4SF1, HOXA9, PGM2, IL12B, IPO7, ARAP2, NUTF2, ATF3, MAML2, RBBP7, MT4, RASGRP1, PREB, TRIM28, CDR1, NOS3, FOXF1, YWHAQ, PRKN, SLC18A2, LCP1,
PLA2G5, DNAH8, CEP43, SRSF1, GPT, CSF1, CYTH1, BIRC5, EP300, DNMBP, PER3, PNMA2, ATG3, IL27RA, S1PR4, MID1, C8B, ZBTB16, SLPI, CD1C, IGBP1, LOC102724852, ACOT13, IKBKB, SBK1,
SIRT6, PPARA, ICAM2, GAN, FCER1G, RPE, HLA-DQB3, SIRT1, JUND, EVL, HPRT1, MARK1, TGFB2, HLA-DMA, IGLV9-49, SIRPA, GAS7, CBS, AHR, COL18A1, VASP, ATAD3C, TFAP2A, CYP2E1, ANXA10,
SLC75A1, PTGDR, HOXD13, PPCS, FADS2, LRRC4C, ACD, HRH4, GPR68, DUSP22, KLRA1P, CD72, CCL4, PLAG1, KLF10, TTC12, MMUT, ATP2A2, DGAT2L6, YY1, IFNA5, CD200, PBX1, MAPK14, FANCB,
ACSM2A, KLRG1, CTSS, AMY2A, TNS3, SWAP70, LRRC32
